Compound: PD228162
Species: Homo sapiens
Database: Probes & Drugs

Targets (9):
- GAA (alpha glucosidase): biochemical pActivity 4.5
- KDM4E (lysine demethylase 4E): biochemical pActivity 4.55
- ALDH1A1 (aldehyde dehydrogenase 1 family member A1): biochemical pActivity 4.8
- MAPT (microtubule associated protein tau): biochemical pActivity 4.6
- TGR: biochemical pActivity 4.6
- FTL (ferritin light chain): biochemical pActivity 4.5
- KMT2A (lysine methyltransferase 2A): biochemical pActivity 5.45
- MEN1 (menin 1): biochemical pActivity 5.45
- RECQL (RecQ like helicase): biochemical pActivity 4.4
